Organism: Homo sapiens
Source: Harmonizome dataset GO Biological Process Annotations
Set type: biological process
Association: gene-biological process associations from curated gene annotations
Measurement: association by literature curation

Genes (11):
SLC25A17, SLC25A26, SLC25A42, SLC28A1, SLC28A2, SLC28A3, SLC29A1, SLC29A2, SLC29A3, SLC29A4, SLC35B2

Gene set: nucleoside transmembrane transport
The directed movement of nucleoside across a membrane. (Gene Ontology, GO_1901642)
Link: http://amigo.geneontology.org/amigo/term/GO:1901642
